GO term: glycoprotein catabolic process
Species: Drosophila melanogaster
Database: Gene Ontology annotations
Description: The chemical reactions and pathways resulting in the breakdown of a glycoprotein, a protein that contains covalently bound glycose (i.e. monosaccharide) residues; the glycose occurs most commonly as oligosaccharide or fairly small polysaccharide but occasionally as monosaccharide.
Identifier: GO:0006516
Synonyms: glycoprotein breakdown; glycoprotein catabolism; glycoprotein degradation
Parent terms: is a glycoprotein metabolic process; is a protein catabolic process; is a carbohydrate derivative catabolic process
Child terms with annotated genes: proteoglycan catabolic process (9); ubiquitin-dependent glycoprotein ERAD pathway (2)
Aspect: biological process
Evidence codes: IBA biological aspect of ancestor; IEA electronic annotation; ISS sequence or structural similarity

Genes annotated directly (4):
- Ect3 (Ectoderm-expressed 3): involved in, ISS
- beta-Man (beta-Mannosidase): involved in, IBA
- Gal (beta galactosidase): involved in, ISS
- Pngl (PNGase-like): involved in, IEA; ISS; IBA

Further genes annotated to more specific terms (11):
- betaGlu (beta glucuronidase)
- Sgsh (N-sulfoglucosamine sulfohydrolase)
- Edem1 (ER degradation enhancer, mannosidase alpha-like 1)
- Sulf1 (Sulfated)
- CG18278 (uncharacterized protein)
- Edem2 (ER degradation enhancer, mannosidase alpha-like 2)
- Naglu (N-acetyl-alpha-glucosaminidase)
- Ids (Iduronate 2-sulfatase)
- Hgsnat (Heparan-alpha-glucosaminide N-acetyltransferase)
- Hexo1 (Hexosaminidase 1)
- Idua (alpha-L-iduronidase)
